Phenotype: Monostotic fibrous dysplasia
Species: Homo sapiens
Database: Human Phenotype Ontology gene annotations
Description: Fibrous dysplasia of the bones were lesions are localized in only one bone.
Identifier: HP:0010736
Parent terms: is a Fibrous dysplasia of bone

Genes with this phenotype in their diseases (1):
- GNAS (GNAS complex locus): McCune-Albright syndrome (ORPHA:562, frequent)
